Pathway: High laminar flow shear stress activates signaling by PIEZO1 and PECAM1:CDH5:KDR in endothelial cells
Species: Rattus norvegicus
Database: Reactome, Enrichment Map gene sets
Identifier: 10184271
Note: members projected from human orthologs

Genes (41):
Adm Akt1 Calcrl Calm3 Capn2 Capns1 Gna11 Gnaq Gnas Gnb1 Gnb2 Gnb3 Gnb4 Gnb5 Gng10-ps1 Gng11 Gng12 Gng3 Gng4 Gng5 Gng7 Gng8 Gngt1 Mapkap1 Mlst8
Mtor Nos3 P2ry2 Pdpk1 Pkn2 Prkaca Prkacb Prkar1a Prkar1b Prkar2a Prkar2b Prr5 Ramp2 Rictor Trpv4 Vcl
